Organism: Candida tropicalis MYA-3404
Source: Gene Ontology annotations
Aspect: molecular function
Evidence codes: IEA electronic annotation

Genes annotated directly (3):
- HSP70 (Hsp70 family chaperone): enables, IEA
- MSI3 (adenyl-nucleotide exchange factor): enables, IEA
- SSA2 (Hsp70 family chaperone): enables, IEA

GO term: peptide binding
Binding to a peptide, an organic compound comprising two or more amino acids linked by peptide bonds.
Identifier: GO:0042277
Parent terms: is a binding
